Organism: Homo sapiens
Source: Human Reference Atlas ASCT+B tables
Organ: bonemarrow pelvis
References: DOI: 10.1182/blood-2004-02-0769

Gene markers (3):
AXL, CD22, SIGLEC6

Protein markers (6):
- CD105+
- CD117+
- CD235alo
- CD36+
- CD45lo
- CD71+

Cell type: transitional Dendritic Cell (tDC), bonemarrow pelvis
Located in: Bone marrow
